Organism: Homo sapiens
Source: Enrichr library Rummagene transcription factors
Set type: gene sets mined from supplementary tables of open-access papers
Resource: https://rummagene.com/

Genes (96):
- C5AR1 (complement C5a receptor 1)
- TNFSF11 (TNF superfamily member 11)
- CEBPD (CCAAT enhancer binding protein delta)
- S100A10 (S100 calcium binding protein A10)
- CPT1A (carnitine palmitoyltransferase 1A)
- CCR2 (C-C motif chemokine receptor 2)
- FOLR1 (folate receptor alpha)
- AHR (aryl hydrocarbon receptor)
- HBD (hemoglobin subunit delta)
- ALCAM (activated leukocyte cell adhesion molecule)
- HLA-DRB1 (major histocompatibility complex, class II, DR beta 1)
- FABP5 (fatty acid binding protein 5)
- RNASET2 (ribonuclease T2)
- ZYX (zyxin)
- HLA-DQA1 (major histocompatibility complex, class II, DQ alpha 1)
- CTSB (cathepsin B)
- ID3 (inhibitor of DNA binding 3)
- ANKZF1 (ankyrin repeat and zinc finger peptidyl tRNA hydrolase 1)
- CEBPA (CCAAT enhancer binding protein alpha)
- FN1 (fibronectin 1)
- NAGK (N-acetylglucosamine kinase)
- PLA2G7 (phospholipase A2 group VII)
- ETFB (electron transfer flavoprotein subunit beta)
- ZFP36L2 (ZFP36 like 2 zinc finger CCCH-type)
- CADM1 (cell adhesion molecule 1)
- PSAP (prosaposin)
- FCN1 (ficolin 1)
- SCARB2 (scavenger receptor class B member 2)
- VSIG4 (V-set and immunoglobulin domain containing 4)
- CST3 (cystatin C)
- CSF1R (colony stimulating factor 1 receptor)
- HLA-DQA2 (major histocompatibility complex, class II, DQ alpha 2)
- TNFRSF1A (TNF receptor superfamily member 1A)
- ARL4C (ARF like GTPase 4C)
- CYBB (cytochrome b-245 beta chain)
- HLA-DRA (major histocompatibility complex, class II, DR alpha)
- RASSF1 (Ras association domain family member 1)
- LYZ (lysozyme)
- NCF4 (neutrophil cytosolic factor 4)
- CUL5 (cullin 5)
- PRKACB (protein kinase cAMP-activated catalytic subunit beta)
- POLR1D (RNA polymerase I and III subunit D)
- VCAN (versican)
- FABP5P3 (fatty acid binding protein 5 pseudogene 3)
- HLA-DRB3 (major histocompatibility complex, class II, DR beta 3)
- VCL (vinculin)
- PGD (phosphogluconate dehydrogenase)
- HLA-DRB5 (major histocompatibility complex, class II, DR beta 5)
- FCN2 (ficolin 2)
- TMEM106A (transmembrane protein 106A)
- IRF5 (interferon regulatory factor 5)
- HLA-DQB2 (major histocompatibility complex, class II, DQ beta 2)
- CD74 (CD74 molecule)
- LAMP1 (lysosome associated membrane protein 1)
- ARRB1 (arrestin beta 1)
- TGFBI (transforming growth factor beta induced)
- CTSS (cathepsin S)
- RNF130 (ring finger protein 130)
- ITM2B (integral membrane protein 2B)
- CXCL10 (C-X-C motif chemokine ligand 10)
- TIMP2 (TIMP metallopeptidase inhibitor 2)
- FKBP15 (FKBP prolyl isomerase family member 15)
- CALM2 (calmodulin 2)
- LGMN (legumain)
- AKR7A2 (aldo-keto reductase family 7 member A2)
- MARCKS (myristoylated alanine rich protein kinase C substrate)
- TLR6 (toll like receptor 6)
- HPSE (heparanase)
- JAML (junction adhesion molecule like)
- AKR7A3 (aldo-keto reductase family 7 member A3)
- HLA-DRB4 (major histocompatibility complex, class II, DR beta 4)
- LAPTM5 (lysosomal protein transmembrane 5)
- FCGRT (Fc gamma receptor and transporter)
- C1QA (complement C1q A chain)
- TXNDC12 (thioredoxin domain containing 12)
- HLA-DQB1 (major histocompatibility complex, class II, DQ beta 1)
- ACAA1 (acetyl-CoA acyltransferase 1)
- PDK1 (pyruvate dehydrogenase kinase 1)
- NQO1 (NAD(P)H quinone dehydrogenase 1)
- GSN (gelsolin)
- CTSZ (cathepsin Z)
- AXL (AXL receptor tyrosine kinase)
- TXNIP (thioredoxin interacting protein)
- CFD (complement factor D)
- LGALS1 (galectin 1)
- HLA-DOB (major histocompatibility complex, class II, DO beta)
- CTSD (cathepsin D)
- AKR7L (aldo-keto reductase family 7 like (gene/pseudogene))
- TLR8 (toll like receptor 8)
- HLA-DMA (major histocompatibility complex, class II, DM alpha)
- CTSW (cathepsin W)
- HBB (hemoglobin subunit beta)
- FOS (Fos proto-oncogene, AP-1 transcription factor subunit)
- IRF8 (interferon regulatory factor 8)
- EGR1 (early growth response 1)
- HLA-DMB (major histocompatibility complex, class II, DM beta)

Set: PMC2881026-1471-2164-11-292-S9.XLS-LPS-Human GeneName IRF6
Study: PMC2881026
